Organism: Rattus norvegicus
Source: Rat Genome Database disease ontology annotations
Evidence codes: ISO sequence orthology; ISS sequence or structural similarity

Genes annotated directly (9):
- Cux2 (cut-like homeobox 2): ISO from ClinVar
- Cdkn1c (cyclin-dependent kinase inhibitor 1C): ISO from ClinVar PMID:24065356
- Foxp2 (forkhead box P2): ISO from CTD PMID:17033973
- Hmga2 (high mobility group AT-hook 2): ISS from MouseDO
- Npc1 (NPC intracellular cholesterol transporter 1): ISO from ClinVar PMID:28492532
- Plag1 (PLAG1 zinc finger): ISO from ClinVar PMID:25741868
- H19 (H19 imprinted maternally expressed transcript): ISO from CTD PMID:19066168
- Igf2 (insulin-like growth factor 2): ISO from CTD PMID:19066168
- Flywch1 (FLYWCH-type zinc finger 1): ISO from ClinVar PMID:25741868

Further genes annotated to more specific terms (1):
- Dlk1 (delta like non-canonical Notch ligand 1)

Disease: Silver-Russell syndrome
A physical disorder that is characterized by severe intrauterine growth retardation, poor postnatal growth, craniofacial features such as a triangular shaped face and a broad forehead, body asymmetry, and a variety of minor malformations.
Identifier: DOID:14681
Synonyms: RSS; Silver Russell dwarfism; SRS
Parent terms: is a chromosomal disease; is a physical disorder; is a syndrome; is a Multiple Abnormalities; is a Dwarfism; is a Craniofacial Abnormalities
Child terms with annotated genes: Silver-Russell Syndrome 3 (1); Silver-Russell Syndrome 4 (1); Silver-Russell Syndrome 1 (2); Silver-Russell Syndrome 5 (1)
